microRNA set: vesicle targeting
Species: Homo sapiens
Database: miEAA, miRPathDB GO Biological process mature

microRNAs (2):
hsa-miR-152-3p, hsa-miR-376c-3p
